Organism: Rattus norvegicus
Source: Gene Ontology annotations
Aspect: molecular function
Evidence codes: EXP inferred from experiment; IBA biological aspect of ancestor; IDA direct assay; IEA electronic annotation; IMP mutant phenotype; ISO sequence orthology; ISS sequence or structural similarity

Genes annotated directly (20):
- Abhd12: enables, ISO
- Plb1 (phospholipase B1): enables, EXP PMID:11401559; IDA PMID:1716922; IDA PMID:9442064; IDA PMID:9442065; 2 more
- Pnpla7: enables, ISS; IBA; ISO
- Pla2g4c (phospholipase A2 group IVC): enables, IEA; ISO
- Cel (carboxyl ester lipase): enables, IDA PMID:10811659
- Pla2g4b (phospholipase A2 group IVB): enables, ISO
- Gde1 (glycerophosphodiester phosphodiesterase 1): enables, ISS; ISO
- Lipc (lipase C, hepatic type): enables, IDA PMID:1531641; IEA
- Abhd4 (abhydrolase domain containing 4, N-acyl phospholipase B): enables, ISO
- Enpp2 (ectonucleotide pyrophosphatase/phosphodiesterase 2): enables, IDA PMID:12354767; IDA PMID:21240271; IBA; IEA; 1 more
- Lypla1: enables, IDA PMID:9644627; IBA; ISO
- Pla2g4f (phospholipase A2, group IVF): enables, IEA; ISO
- Pnpla8 (patatin like domain 8, phospholipase A2): enables, IEA; ISS; ISO
- Lypla2: enables, ISS; IBA; ISO
- Gdpd3 (glycerophosphodiester phosphodiesterase domain containing 3): enables, IBA; ISO
- Gdpd1 (glycerophosphodiester phosphodiesterase domain containing 1): enables, IBA; IEA; ISO
- Pla2g6 (phospholipase A2 group VI): enables, IEA; ISS; ISO
- Pnpla6: enables, IEA; IBA; ISO
- Aspg (asparaginase): enables, IDA PMID:10320809; IDA PMID:8119970; IDA PMID:9575212; IMP PMID:9575212; 1 more
- Pla2g4a (phospholipase A2 group 4A): enables, IEA; ISS; ISO

Shown not to apply (4):
- Abhd16a (abhydrolase domain containing 16A, phospholipase): enables, ISO
- Alkbh5 (alkB homolog 5, RNA demethylase): enables, ISO
- Pla2g15 (phospholipase A2, group XV): enables, ISO
- Pnpla7 : enables, ISO

GO term: phosphatidylcholine lysophospholipase A1 activity
Catalysis of the reaction: a 1-acyl-sn-glycero-3-phosphocholine + H2O = a fatty acid + H+ + sn-glycerol 3-phosphocholine.
Identifier: GO:0004622
Synonyms: phosphatidylcholine lysophospholipase A1-type activity
Parent terms: is a lysophospholipase A1 activity
